# lens epithelium

Organism: Mus musculus
Source: Alliance of Genome Resources curated wild-type expression
Aspect: anatomical structure

Genes expressed here (222):
- Adamts10: (TS28, knock-in reporter) PMID:30201140
- Akt1: (TS23, immunohistochemistry) PMID:23136392
- Aldh1a1: (TS22, RNA in situ) PMID:11044606
- Ano1 (anoctamin 1, calcium activated chloride channel): (TS22, RNA in situ) PMID:19059364; (TS26, RNA in situ) PMID:19059364; 1 more
- Apc: (TS21, immunohistochemistry) PMID:19515997
- Aqp3 (aquaporin 3): (TS27, immunohistochemistry) PMID:38354944; (TS28, western) PMID:38354944; 2 more
- Arhgef25: (TS28, western) PMID:21663592; (TS28, immunohistochemistry) PMID:21663592; 1 more
- Arsi: (TS24, RNA in situ) PMID:20503373; (TS22, RNA in situ) PMID:20503373
- Atf6: (TS28, immunohistochemistry) PMID:21044701; (TS22, immunohistochemistry) PMID:21044701
- B3galt2: (TS28, knock-in reporter)
- Bnip3: (TS22, RT-PCR) PMID:29883638; (TS24, RT-PCR) PMID:29883638; 2 more
- Btg1: (TS24, RNA in situ) PMID:40238114
- C1qtnf5: (TS28, immunohistochemistry) PMID:17122142
- Cadm1: (TS27, immunohistochemistry) PMID:21217103
- Capn10: (TS28, immunohistochemistry) PMID:12634108; (TS22, immunohistochemistry) PMID:12634108
- Capn2 (calpain 2): (TS26, immunohistochemistry) PMID:19683220; (TS27, immunohistochemistry) PMID:12634108; 2 more
- Capn3: (TS25, RNA in situ) PMID:18385073; (TS28, immunohistochemistry) PMID:12634108; 2 more
- Cat: (TS28, RT-PCR) PMID:25811370
- Ccnd1: (TS22, immunohistochemistry) PMID:16325892; (TS21, immunohistochemistry) PMID:19515997
- Ccnd2: (TS23, RNA in situ) PMID:11095619
- Ccnd3: (TS23, RNA in situ) PMID:11095619
- Cd2ap (CD2-associated protein): (TS25, immunohistochemistry) PMID:18177421
- Cd44: (TS28, RT-PCR) PMID:19853364
- Cdc42: (TS28, RT-PCR) PMID:17653061; (TS22, immunohistochemistry) PMID:17653061; 3 more
- Cdh1: (TS28, RNA in situ) PMID:12126948; (TS23, immunohistochemistry) PMID:23136392; 10 more
- Cdh2: (TS21, RNA in situ) PMID:12126948; (TS28, immunohistochemistry) PMID:17064680; 5 more
- Cdkn1c: (TS23, RNA in situ) PMID:7729684; (TS28, RNA in situ) PMID:10446277; 1 more
- Clu: (TS22, RNA in situ) PMID:8354695; (TS26, RNA in situ) PMID:8354695; 1 more
- Cnn3: (TS24, immunohistochemistry) PMID:31992794; (TS27, western) PMID:31992794; 2 more
- Col4a1: (TS24, immunohistochemistry) PMID:27687499; (TS27, immunohistochemistry) PMID:27687499
- Crebbp: (TS22, immunohistochemistry) PMID:17467007
- Crim1: (TS26, RNA in situ) PMID:10842084; (TS28, RNA in situ) PMID:10842084; 1 more
- Cryaa: (TS27, RNA in situ) PMID:29959226; (TS22, immunohistochemistry) PMID:8072529; 1 more
- Cryab: (TS22, immunohistochemistry) PMID:8072529
- Ctnnb1: (TS23, immunohistochemistry) PMID:26212757; (TS24, immunohistochemistry) PMID:36092713; 4 more
- Cxcl14: (TS24, RNA in situ) PMID:23727298; (TS27, RNA in situ) PMID:23727298
- Cyp1b1: (TS25, immunohistochemistry) PMID:17325023; (TS27, immunohistochemistry) PMID:17325023
- Daam2: (TS22, RNA in situ) PMID:15464228
- Dab1 (disabled 1): (TS28, RNA in situ) PMID:29361558; (TS28, immunohistochemistry) PMID:29361558
- Dapl1: (TS28, immunohistochemistry) PMID:15920738
- Dkc1: (TS22, RNA in situ) PMID:10903840
- Dkk1: (TS28, RNA in situ) PMID:15053977; (TS26, RNA in situ) PMID:15053977; 3 more
- Dkk2: (TS23, RNA in situ) PMID:15053977; (TS26, RNA in situ) PMID:15053977; 3 more
- Dkk3: (TS28, RNA in situ) PMID:15053977; (TS28, RNA in situ) PMID:10570958; 4 more
- Dlx2: (TS28, immunohistochemistry) PMID:17969168; (TS24, immunohistochemistry) PMID:17969168; 2 more
- Edn1: (TS21, RNA in situ) PMID:8575440; (TS26, RNA in situ) PMID:8575440
- Eepd1 (endonuclease/exonuclease/phosphatase family domain containing 1): (TS21, RNA in situ) PMID:16139508
- Egr1: (TS21, immunohistochemistry) PMID:28778995
- Eif3k: (TS22, RT-PCR) PMID:29883638; (TS27, RT-PCR) PMID:29883638; 2 more
- Ep300: (TS22, immunohistochemistry) PMID:17467007
- Eya3: (TS25, RNA in situ) PMID:19102749; (TS23, RNA in situ) PMID:19102749
- F11r: (TS22, immunohistochemistry) PMID:17118692; (TS28, immunohistochemistry) PMID:17118692
- Fgf10: (TS25, RNA in situ) PMID:19407009; (TS23, RNA in situ) PMID:19407009
- Fgfr2: (TS24, RNA in situ) PMID:7655084; (TS22, RNA in situ) PMID:7655084; 1 more
- Foxe3 (forkhead box E3): (TS22, immunohistochemistry) PMID:17064680
- Foxj2: (TS22, RNA in situ) PMID:11025217
- Foxn1: (TS21, RNA in situ) PMID:10559501
- Foxo1: (TS26, knock-in reporter) PMID:21397048
- Fras1: (TS22, immunohistochemistry) PMID:17251066
- Frem1: (TS22, immunohistochemistry) PMID:17251066
- Frem2: (TS22, immunohistochemistry) PMID:17251066
- Frem3 (Fras1 related extracellular matrix protein 3): (TS22, immunohistochemistry) PMID:17251066
- Frs2: (TS23, immunohistochemistry) PMID:23136392
- Fus: (TS21, RNA in situ) PMID:12950080; (TS22, RNA in situ) PMID:12950080
- Gabbr2: (TS27, immunohistochemistry) PMID:18985723; (TS24, immunohistochemistry) PMID:18985723
- Gabrb3: (TS24, immunohistochemistry) PMID:18985723; (TS27, immunohistochemistry) PMID:18985723
- Gad1: (TS24, immunohistochemistry) PMID:17969168
- Galns: (TS22, RNA in situ) PMID:20503373; (TS24, RNA in situ) PMID:20503373
- Galnt10: (TS24, RNA in situ) PMID:11159923
- Gask1b: (TS22, RNA in situ) PMID:18956345
- Gja1: (TS24, immunohistochemistry) PMID:17493607
- Gje1: (TS23, RNA in situ) PMID:18385072; (TS28, RNA in situ) PMID:18849090
- Gns (glucosamine (N-acetyl)-6-sulfatase): (TS24, RNA in situ) PMID:20503373; (TS22, RNA in situ) PMID:20503373
- Golga2: (TS22, immunohistochemistry) PMID:25636444
- Gpsm2: (TS28, immunohistochemistry) PMID:19122831; (TS27, RNA in situ) PMID:19122831; 2 more
- Gpx1: (TS28, RT-PCR) PMID:25811370
- Grm7: (TS28, knock-in reporter)
- Gtf2ird1: (TS28, knock-in reporter) PMID:17239664
- Hdgf: (TS28, immunohistochemistry) PMID:18570251
- Hmga1: (TS25, RNA in situ) PMID:8957086
- Hmgn1: (TS28, RT-PCR) PMID:18502697; (TS28, immunohistochemistry) PMID:18502697
- Hmgn2: (TS28, RT-PCR) PMID:18502697; (TS28, immunohistochemistry) PMID:18502697
- Hmgn3 (high mobility group nucleosomal binding domain 3): (TS28, immunohistochemistry) PMID:18502697; (TS28, RT-PCR) PMID:18502697
- Homer1: (TS22, RNA in situ) PMID:32070057; (TS22, immunohistochemistry) PMID:32070057
- Homer2: (TS22, RNA in situ) PMID:32070057; (TS22, immunohistochemistry) PMID:32070057
- Homer3: (TS22, immunohistochemistry) PMID:32070057; (TS22, RNA in situ) PMID:32070057
- Hras: (TS21, RNA in situ) PMID:15558479
- Hsp90aa1: (TS22, RNA in situ) PMID:8974842; (TS21, RNA in situ) PMID:8974842; 1 more
- Hsp90ab1 (heat shock protein 90 alpha (cytosolic), class B member 1): (TS24, RNA in situ) PMID:8974842; (TS21, RNA in situ) PMID:8974842; 1 more
- Hspa5: (TS22, immunohistochemistry) PMID:21044701; (TS26, immunohistochemistry) PMID:21044701; 1 more
- Hspa8: (TS26, RNA in situ) PMID:8974842; (TS24, RNA in situ) PMID:8974842
- Hspd1: (TS24, RNA in situ) PMID:8974842; (TS21, RNA in situ) PMID:8974842; 1 more
- Igfbp5: (TS24, RNA in situ) PMID:40238114
- Irf8 (interferon regulatory factor 8): (TS26, immunohistochemistry) PMID:10092656; (TS25, immunohistochemistry) PMID:10092656; 1 more
- Itgb1: (TS25, immunohistochemistry) PMID:26212757
- Kcnq1ot1 (KCNQ1 overlapping transcript 1): (TS27, RT-PCR) PMID:29883638; (TS24, RT-PCR) PMID:29883638; 2 more
- Klf6: (TS28, RNA in situ) PMID:15557439; (TS28, immunohistochemistry) PMID:15557439; 3 more
- Kras: (TS21, RNA in situ) PMID:15558479
- Lgals3: (TS28, immunohistochemistry) PMID:12649736
- Lgr4: (TS27, knock-in reporter) PMID:25811370; (TS21, knock-in reporter) PMID:25811370; 1 more
- Lrp4: (TS26, RNA in situ) PMID:30352686
- Macrod2: (TS24, RNA in situ) PMID:17586838
- Maf: (TS24, immunohistochemistry) PMID:17493607
- Mafb: (TS22, RNA in situ) PMID:10383433; (TS26, immunohistochemistry) PMID:19624757
- Mafg: (TS22, RNA in situ) PMID:36092713
- Mapk1: (TS23, immunohistochemistry) PMID:23136392
- Mapk3: (TS23, immunohistochemistry) PMID:23136392
- Mapk8: (TS27, immunohistochemistry) PMID:18824165
- Mdk: (TS22, RNA in situ) PMID:30825522
- Mettl3: (TS28, immunohistochemistry) PMID:40662889; (TS27, immunohistochemistry) PMID:40662889; 1 more
- Mfn2: (TS21, RNA in situ) PMID:29367651; (TS23, RNA in situ) PMID:29367651; 2 more
- Mirlet7d: (TS27, RNA in situ) PMID:31653921; (TS24, RNA in situ) PMID:31653921; 1 more
- Mki67: (TS24, immunohistochemistry) PMID:36092713; (TS22, immunohistochemistry) PMID:17215516
- mt-Atp6: (TS23, RNA in situ) PMID:21213027
- Mtor: (TS24, RT-PCR) PMID:29883638; (TS27, RT-PCR) PMID:29883638; 2 more
- Mycn: (TS21, knock-in reporter) PMID:24397388
- Nedd1: (TS22, immunohistochemistry) PMID:18239929
- Neo1: (TS22, immunohistochemistry) PMID:16552762
- Nes: (TS22, immunohistochemistry) PMID:10842089; (TS25, immunohistochemistry) PMID:10842089
- Nhs: (TS27, immunohistochemistry) PMID:16357105
- Nnat: (TS28, immunohistochemistry) PMID:28038958
- Npnt: (TS26, RNA in situ) PMID:38246333; (TS22, RNA in situ) PMID:38246333
- Nras: (TS23, RNA in situ) PMID:15558479; (TS21, RNA in situ) PMID:15558479
- Opa3: (TS28, immunohistochemistry) PMID:21613372
- Palm: (TS22, immunohistochemistry) PMID:15969763; (TS28, immunohistochemistry) PMID:15969763
- Pals1: (TS22, immunohistochemistry) PMID:25636444; (TS26, immunohistochemistry) PMID:25636444
- Patj: (TS24, immunohistochemistry) PMID:25636444
- Pax6 (paired box 6): (TS25, immunohistochemistry) PMID:30929925; (TS27, RT-PCR) PMID:29883638; 13 more
- Pcdh15: (TS22, RNA in situ) PMID:11429292; (TS24, RNA in situ) PMID:11429292
- Pdia2: (TS24, immunohistochemistry) PMID:21044701; (TS22, immunohistochemistry) PMID:21044701; 1 more
- Pgam2: (TS24, RNA in situ) PMID:40238114
- Piezo2: (TS28, immunohistochemistry) PMID:42628829
- Pitx3: (TS25, immunohistochemistry) PMID:19007884; (TS21, immunohistochemistry) PMID:30991053; 2 more
- Plat: (TS28, immunohistochemistry) PMID:15978259; (TS27, immunohistochemistry) PMID:15978259
- Plekhm1: (TS26, RT-PCR) PMID:29883638; (TS22, RT-PCR) PMID:29883638; 2 more
- Pmp22: (TS24, RNA in situ) PMID:8847735
- Ppp1ca: (TS28, western) PMID:18432318; (TS28, RT-PCR) PMID:18432318
- Ppp1cb: (TS28, western) PMID:18432318; (TS28, RT-PCR) PMID:18432318
- Ppp2ca: (TS28, western) PMID:18432318; (TS28, RT-PCR) PMID:18432318
- Ppp2cb: (TS28, RT-PCR) PMID:18432318; (TS28, western) PMID:18432318
- Ppp2r1a: (TS23, immunohistochemistry) PMID:18432318; (TS28, western) PMID:18432318; 1 more
- Ppp2r1b: (TS28, western) PMID:18432318; (TS28, RT-PCR) PMID:18432318; 1 more
- Ppp2r2a: (TS28, RT-PCR) PMID:18432318; (TS28, western) PMID:18432318
- Ppp2r2b: (TS28, RT-PCR) PMID:18432318; (TS28, western) PMID:18432318
- Ppp2r5c: (TS28, western) PMID:18432318; (TS28, RT-PCR) PMID:18432318
- Prdx6: (TS22, RNA in situ) PMID:16321424; (TS28, RNA in situ) PMID:16321424; 1 more
- Prkci: (TS25, immunohistochemistry) PMID:26212757
- Prkcz: (TS25, immunohistochemistry) PMID:26212757
- Prox1: (TS28, immunohistochemistry) PMID:11850194; (TS24, immunohistochemistry) PMID:17493607; 5 more
- Psip1: (TS28, immunohistochemistry) PMID:16980622
- Ptn: (TS24, RNA in situ) PMID:30825522
- Pxn: (TS25, immunohistochemistry) PMID:26212757; (TS23, immunohistochemistry) PMID:26212757
- Rac1: (TS28, immunohistochemistry) PMID:17653061; (TS25, immunohistochemistry) PMID:17653061; 4 more
- Rap1a: (TS25, immunohistochemistry) PMID:26212757
- Rap1b: (TS25, immunohistochemistry) PMID:26212757
- Rbm24: (TS22, immunohistochemistry) PMID:30133047
- Rere: (TS21, immunohistochemistry) PMID:33742727; (TS23, immunohistochemistry) PMID:33742727
- Rhoa: (TS28, RT-PCR) PMID:17653061; (TS27, immunohistochemistry) PMID:17653061; 3 more
- Rmdn3: (TS23, RNA in situ) PMID:18084773; (TS22, RNA in situ) PMID:18084773; 2 more
- Rnf7: (TS28, RNA in situ) PMID:29361558
- Sae1: (TS27, RT-PCR) PMID:29883638; (TS24, RT-PCR) PMID:29883638; 2 more
- Sall1 (spalt like transcription factor 1): (TS21, knock-in reporter) PMID:30929925; (TS22, knock-in reporter) PMID:30929925; 3 more
- Sema3a: (TS27, RNA in situ) PMID:9204478
- Sema6a: (TS23, RNA in situ) PMID:9204478
- Serpinh1: (TS22, RNA in situ) PMID:8944545; (TS21, RNA in situ) PMID:8944545
- Sgo1: (TS28, immunohistochemistry) PMID:28465207
- Slc17a5: (TS25, immunohistochemistry) PMID:16023578
- Slc24a1: (TS28, RT-PCR) PMID:29128492
- Slc24a2: (TS28, RT-PCR) PMID:29128492
- Slc24a3: (TS28, RT-PCR) PMID:29128492
- Slc24a4: (TS28, RNA in situ) PMID:29128492; (TS24, RNA in situ) PMID:29128492; 1 more
- Slc24a5: (TS28, RT-PCR) PMID:29128492
- Slc32a1: (TS24, immunohistochemistry) PMID:18985723; (TS27, immunohistochemistry) PMID:18985723
- Slc3a2: (TS28, immunohistochemistry) PMID:31396687
- Slc6a1: (TS27, immunohistochemistry) PMID:18985723; (TS24, immunohistochemistry) PMID:18985723
- Slc6a13: (TS24, immunohistochemistry) PMID:18985723; (TS27, immunohistochemistry) PMID:18985723
- Slc7a11: (TS28, immunohistochemistry) PMID:31396687
- Slc7a8: (TS24, RNA in situ) PMID:10610726
- Slit1: (TS22, RNA in situ) PMID:10433822
- Slit2: (TS23, RNA in situ) PMID:10433822
- Slit3: (TS23, RNA in situ) PMID:10864954; (TS23, RNA in situ) PMID:10433822
- Smad3: (TS22, immunohistochemistry) PMID:17215516
- Smad6: (TS24, immunohistochemistry) PMID:17493607
- Smarcad1 (SNF2 related chromatin remodeling ATPase with DExD box 1): (TS23, RNA in situ) PMID:1489724; (TS26, knock-in reporter) PMID:1489724; 2 more
- Snai2 (snail family zinc finger 2): (TS23, immunohistochemistry) PMID:26212757; (TS25, immunohistochemistry) PMID:26212757
- Sod1: (TS25, RNA in situ) PMID:17786570; (TS28, RT-PCR) PMID:25811370
- Sp1: (TS26, RNA in situ) PMID:16249485; (TS23, immunohistochemistry) PMID:16249485; 6 more
- Stat5a: (TS27, RT-PCR) PMID:29883638; (TS26, RT-PCR) PMID:29883638; 2 more
- Sulf1: (TS22, RNA in situ) PMID:20503373; (TS24, RNA in situ) PMID:20503373
- Sumo1: (TS24, RT-PCR) PMID:29883638; (TS28, immunohistochemistry) PMID:24706897; 6 more
- Sumo2: (TS24, immunohistochemistry) PMID:24706897; (TS21, immunohistochemistry) PMID:24706897; 3 more
- Sumo3: (TS28, immunohistochemistry) PMID:24706897; (TS26, RT-PCR) PMID:29883638; 7 more
- Tdg: (TS26, RNA in situ) PMID:9794235
- Tfap2a (transcription factor AP-2, alpha): (TS21, immunohistochemistry) PMID:30991053
- Tgfb1: (TS22, immunohistochemistry) PMID:17215516
- Thbs1: (TS28, immunohistochemistry) PMID:15325561
- Tia1: (TS26, RNA in situ) PMID:8759725; (TS22, RNA in situ) PMID:8759725; 1 more
- Tjp1: (TS25, immunohistochemistry) PMID:26212757; (TS21, immunohistochemistry) PMID:26212757; 1 more
- Tmx3: (TS22, RNA in situ) PMID:20485507; (TS24, RNA in situ) PMID:20485507; 1 more
- Tob1: (TS27, RT-PCR) PMID:38165569
- Tob2: (TS27, RT-PCR) PMID:38165569
- Tox2: (TS22, RNA in situ) PMID:15496829
- Trim24: (TS27, RNA in situ) PMID:10525195
- Trim37: (TS22, RNA in situ) PMID:11578880
- Trpv1: (TS26, immunohistochemistry) PMID:31229503
- Trpv4: (TS26, immunohistochemistry) PMID:31229503
- Tsc22d1: (TS22, RNA in situ) PMID:16759280
- Tubg1: (TS22, immunohistochemistry) PMID:18239929
- Tubg2: (TS22, immunohistochemistry) PMID:18239929
- Tulp3 (TUB like protein 3): (TS26, RT-PCR) PMID:29883638; (TS27, RT-PCR) PMID:29883638; 2 more
- Uba2 (ubiquitin-like modifier activating enzyme 2): (TS22, RT-PCR) PMID:29883638; (TS26, RT-PCR) PMID:29883638; 2 more
- Uqcc1 (ubiquinol-cytochrome c reductase complex assembly factor 1): (TS24, RNA in situ) PMID:11118897; (TS22, RNA in situ) PMID:11118897
- Vim: (TS25, immunohistochemistry) PMID:26212757
- Vsnl1 (visinin-like 1): (TS23, immunohistochemistry) PMID:22138150; (TS25, immunohistochemistry) PMID:22138150
- Wnt5a: (TS23, RNA in situ) PMID:15053977; (TS27, RNA in situ) PMID:15053977; 3 more
- Wnt5b: (TS26, RNA in situ) PMID:15053977; (TS23, RNA in situ) PMID:15053977; 3 more
- Wnt7a: (TS22, RNA in situ) PMID:15053977; (TS23, RNA in situ) PMID:15053977; 3 more
- Wnt7b: (TS28, RNA in situ) PMID:15053977; (TS27, RNA in situ) PMID:15053977
- Wnt8a: (TS23, RNA in situ) PMID:15053977; (TS26, RNA in situ) PMID:15053977; 3 more
- Wnt8b: (TS26, RNA in situ) PMID:15053977; (TS27, RNA in situ) PMID:15053977; 3 more
- Xbp1: (TS25, immunohistochemistry) PMID:21044701; (TS22, immunohistochemistry) PMID:21044701; 1 more
- Znhit1: (TS27, immunohistochemistry) PMID:35472217; (TS28, immunohistochemistry) PMID:35472217; 1 more

Further genes annotated to more specific terms (54):
Adamts18 Adamtsl4 Afdn Aqp1 Atf4 Ccna2 Ccnb1 Cdc27 Cdkn1a Cdkn1b Chmp4b Cryba1 Ctsb Ctsd Dach1 Dixdc1 Eaf2 Eif2b1 Etv1 Etv5 Eya1 Flrt2 Flrt3 Gli3 Glis1
Igf1 Irf1 Irf2 Itga5 Jag1 Lamb1 Mid1 Nectin3 Nid1 Notch1 Notch2 Ofcc1 Pcna Pdgfra Plxnb1 Plxnb2 Pou2f1 Rapgef5 Ror1 Sfrp1 Sfrp2 Sipa1l3 Six3 Skil Sox1
Ssh1 Tgfb2 Tlr7 Tnmd

Identifier: EMAPA:32871
Parent terms: is a eye epithelium; part of lens
Child terms with annotated genes: lens anterior epithelium (67); lens equatorial epithelium (45)
